Gene set: ACTL6A
Species: Homo sapiens
Database: Harmonizome dataset Pathway Commons Protein-Protein Interactions
Description: actin-like 6A. This gene encodes a family member of actin-related proteins (ARPs), which share significant amino acid sequence identity to conventional actins. Both actins and ARPs have an actin fold, which is an ATP-binding cleft, as a common feature. The ARPs are involved in diverse cellular processes, including vesicular transport, spindle orientation, nuclear migration and chromatin remodeling. This gene encodes a 53 kDa subunit protein of the BAF (BRG1/brm-associated factor) complex in mammals, which is functionally related to SWI/SNF complex in S. cerevisiae and Drosophila; the latter is thought to facilitate transcriptional activation of specific genes by antagonizing chromatin-mediated transcriptional repression. Together with beta-actin, it is required for maximal ATPase activity of BRG1, and for the association of the BAF complex with chromatin/matrix. Three transcript variants that encode two different protein isoforms have been described. [provided by RefSeq, Jul 2008] (NCBI Entrez Gene Database, 86)
Link: http://www.ncbi.nlm.nih.gov/gene/86
Set type: interacting protein
Association: protein-protein associations from low-throughput or high-throughput protein-protein interaction data
Measurement: association by data aggregation

Genes (1231):
HDAC1, COPG1, STAG2, RPS6KA1, DOCK8, EPS8L2, DDX3X, PTBP2, PDLIM7, EAF1, UMPS, ABCF1, CBX8, PDPK1, SUB1, SFPQ, TLN2, TNPO1, RPL36, BUB3, ERVK-19, EIF3H, EIF4A1, MIDEAS, ZBTB7C,
CSNK2A1, SMARCA2, IPO9, TOP2B, BMI1, HRNR, ANAPC7, SYK, NONO, PSMA5, AZI2, ZNF568, PKM, ANAPC2, HNRNPK, GCN1, DLST, DHX9, DDX19B, WAPL, RNF32-DT, IKBKE, LARP1, RPS12, WDR33,
TXNDC5, MAX, PHF21A, NRG1, SLC25A1, KRT14, NFRKB, RPL15, DTYMK, ARHGEF1, MELK, CASTOR3P, H3C2, MED16, RPL10A, MTA2, PRP4K, CHD7, ATP2A2, PSMC5, EIF3G, BABAM1, HAUS7, FLNB, INTS12,
BCL7A, PRDX1, SF3A1, HSD17B4, RPS28, WDR5, MAPKAP1, AQR, RXRB, MOGS, AKAP8, KRT9, ARAP1, CCT2, GOLGA2, YAF2, KPNA3, SMC3, TAF1, CDK9, SEH1L, SOX2, SIN3A, KAT5, CHD1L,
PRKAG2, ALB, NSF, DYNC1I2, CHERP, RPL4, IRAK1, SMARCD1, RPLP0, APOB, SERBP1, NUCLEOLIN, IPO7, HSPH1, ACOX1, ZMYM3, DDX17, STK4, RPL31, TRAP1, XRN1, IRS4, ACTR2, DIAPH1, NACC1,
RBM14, EXOSC10, PURA, RPN2, GAPDH, OXSR1, SRP19, SQOR, RPS18, EPC2, TDP1, NUDT21, SS18, MRPS34, NSL1, PSMC3, NELFB, PDHB, LAS1L, BZW2, ZNF518A, THOC1, SUZ12, PTGES2, MAU2,
MACF1, RPS3, MBD3, RANBP2, PSMC1, CBX5, DNAJC13, SRSF7, ERCC1, CTNND1, SRSF1, ELAVL1, GTF2E2, PSMB6, HDAC2, ARG1, RBBP5, TSG101, AKAP8L, CARD10, RARS1, EIF4A2, PRCC, CAND1, PRKAB1,
DLAT, BRD2, HEBP1, HSPA1L, POLR2B, UBL4A, PSMB3, HIRA, IQGAP1, SLC25A12, RNH1, ZNF688, POLR2A, RPL10, NOLC1, DDX46, SARS1, PWP1, MYBBP1A, HNRNPUL2, ZNF747, PRPF4, TUBB3, SF3B3, RPP30,
PSMC2, BCAS2, CPSF3, OAT, RELB, NOP56, RPL13, EEF1G, NCOR1, DOCK1, LRRC40, MRGBP, H2BC13, SNRPA, TTC27, PPP2R5E, SF3A2, ARL1, NDUFA8, GATAD2A, CNOT1, SGO1, SRP14, THRAP3, H2AC13,
ELF2, DDX6, MTA1, HSPB1, BRMS1, ZNF462, XRCC5, RPSA, UBA52, SNAPC4, ZNF302, PCF11, HIC2, PAK4, ZNF625, KMT2D, RFC5, PPP2R1B, PLRG1, INTS1, DIAPH3, GTPBP1, RPS9, TTK, U2SURP,
MIER1, VIM, RFC2, ACTR8, PARP4, CHTF18, RPS25, ARF5, VPS36, SRSF6, RSL1D1, RBBP4, IARS1, HSPA8, DCD, AP1B1, NSUN5, DSC1, NDUFS2, HNRNPR, ACIN1, NARF, MAGEE2, KIF2C, CDK1,
BMP2K, H4C6, PSME4, DDX41, MRPS22, XPOT, FANCD2, GTF3C5, EXOC5, RPS6KA6, CCNB1, RPL22, KPNA1, TRIP12, TAF5L, GSPT1, DCTN1, RPS3A, TNIK, NOP2, SNRPA1, SHROOM3, RPL13A, EP400, GTF2B,
TAF15, XPO1, COPA, EEFSEC, RPL26L1, SIK3, TNK1, SLC25A11, ARID1B, EEF1A1, MDN1, XPO6, ARHGDIA, EXOC3, MCRS1, UTRN, BAZ1A, SF3B2, ZNF324B, NDUFS3, EIF3B, SMAD2, ILF3, MED12, BCLAF1,
PABPN1, RPL3, RPS11, FAF1, CDYL, LENG9, PSMA3, YWHAZ, SNRNP200, THAP1, TCF12, GULP1, CLINT1, MORF4L1, TRIP13, HDIP1, CDK12, POLE, RPS13, EIF2S3, MAP2K2, BAZ2A, GTF2F1, DDX5, PRKAA1,
PPP1CA, LRWD1, HBS1L, FLII, GPRC5A, UBE2Q1, MLKL, SMN2, HADHB, CDC20, MAP3K8, NEK9, PPFIA1, TIAL1, MYO5C, EHMT2, CCT5, RING1, LRIF1, ALDH3A2, CHAF1A, PRKAA2, RCOR3, PCBP1, GNL3,
NFKB2, AAK1, YEATS4, BZW1, CHD8, INO80D, PKN1, TBK1, KPNA4, MTREX, TIMM50, KRT10, MSH6, PRR14, ARID2, CKAP4, STK33, CHAF1B, H2AC25, SSBP2, NUP153, SCAI, NUF2, NAP1L1, EHMT1,
MBD2, IDH3A, HNRNPA0, RNGTT, GTF2A1, RPN1, EXOC1, POLR3D, DDB1, PLEC, COPS5, DYNC1H1, PSMD7, CPSF4, CNOT3, MAD1L1, PFKM, RBM10, SCAF8, VPS33A, IPO8, PAXIP1, DDX19A, PPP2CA, NARS1,
GTF3C3, EGFR, SMARCA4, NCAPD2, CKAP5, GSK3B, TUBGCP2, SIK2, STAG1, BRD7, PPP6C, H2AC19, ANXA2, EBNA1BP2, XRCC6, HIGD1A, RUNX1, EIF4ENIF1, FBL, GOLGB1, ECT2, ZMYM2, ING2, CCT3, ALYREF,
SRRM2, CAPZA1, RPL24, SURF4, SRSF5, PSMA4, CTTN, DSP, SSBP4, NCOR2, MORF4L2, GEMIN5, EXOC2, MAP7, MATR3, PSMB1, SLIT2, HSP90B1, ZNF121, COPB1, PSTPIP2, ANAPC1, MET, NFIC, DIMT1,
H2AC6, FHOD1, NF1, LONP1, PKP3, KRT2, MCM7, EXOSC6, PPP2R1A, RAVER1, DDX20, GSDME, PELO, ALDH1B1, SCRIB, CAPG, WIZ, SMAD4, NDC80, FLG2, NELFCD, DMAP1, TRIM28, ATP1A1, CDC16,
ZNF566, RPS7, DHX15, KRT1, FBXW8, CHD4, VDR, PABPC1, HNRNPUL1, SUMO1, ZNF217, IDH3B, SLC25A13, TWF1, ZNF773, MMS19, YWHAB, ARID4B, INTS13, CAD, RPS8, TUBA1B, BRD8, PIK3R4, CCT8,
PPM1D, KPNA2, CEPT1, ADRM1, VASP, MYO9A, SNX12, RPL19, EXOC4, DPM1, ERAL1, PUF60, C1QBP, H2AC20, RACK1, ANXA11, PSMD6, IDH3G, RPL7A, NPM1, PARVB, IQGAP3, RPS2, ATP5F1C, IQGAP2,
USO1, ZNF649, ZNF585B, RBM17, LDB1, TRMT1L, RPS14, TRIM21, HECW2, CPSF1, WRNIP1, PSMC6, RUVBL2, RIF1, MSH3, BLM, NUP93, EPB41L3, IDS, SRP72, KAT2A, CDC5L, RCOR2, MPP2, TNFAIP2,
RPS10, NBN, ZNF620, IGF2BP2, GANAB, GCDH, CAMK2G, AP3B1, MAP2K4, TAF9, RAF1, DDX21, ZNF724, CPSF2, VPS33B, HSPA6, TP53BP1, DNAJA2, DOCK5, CSK, TRRAP, HACL2, CWC15, H2AC4, SRCAP,
BCR, ZNF45, TOX4, HNRNPF, RPS27, TCF3, PSMC4, SMARCE1, ING3, DNTTIP1, PSMB5, TRIM33, FANCI, BCL7C, NUP37, IPO13, USP48, H3C15, SEPTIN9, RTCB, HSPA5, LGALS3BP, YWHAQ, H2AC1, TANK,
SNRPE, CPSF7, MED21, ALDH18A1, CDK3, SENP3, DEPDC7, RRBP1, GRB2, PMF1, CSE1L, SMARCD2, PABPC4, AIMP1, DDX39A, SFI1, SENP7, PSMD4, TMPO, DNAJB6, MARK4, CSTF3, LIMS1, TFPT, TCF4,
RBMX, MSH2, CUL3, HDGF, CUL1, CLP1, HNRNPA3, EHD4, CTNNA1, PRKDC, EPPK1, PSMB2, PRKAG1, MAP2K7, PDCD6IP, HMG20B, HASPIN, MAPK14, UBN1, RPL18, KIF27, DSG1, HNRNPC, ANXA7, VRK1,
KRT5, SPTAN1, DNAJA3, SNW1, ATRX, SRRM1, KANSL1, TUBA1C, CNOT12, BCL7B, TUBB1, AP2A1, PPT1, DIDO1, NAT10, UBE2M, KIFBP, TMOD3, PLSCR4, ERCC6L, YBX3, PKN2, KIF4A, ZNF638, USP39,
CDKN2AIP, RPL26, H2AZ1, RPL27, THOC2, U2AF1, MARK3, ENAH, TP53, EIF3L, PRPF6, EIF4A3, KIF11, YBX1, ACTB, CBFA2T3, PSMD14, SF3A3, IK, STAT3, FUS, FBXW7, NUMA1, LARS1, SMARCAD1,
ARCN1, ARFIP1, ZNF281, EIF3A, ACTN4, CALCOCO2, AHDC1, CDC73, IPO4, H2AC14, ACOT8, CLTC, CDK2, STAB1, AIMP2, PBRM1, ZNHIT1, SEPTIN7, GPS2, BANF1, ORC2, ZFP1, OLA1, RPS15A, EEF1D,
IGF2BP1, ARF4, CAT, GSK3A, FERMT1, LDLRAP1, NUP133, PLK1, COPG2, SRSF3, SF3B4, DNAJC10, HNRNPAB, COPB2, RNF130, DOCK2, PNN, KRT17, PCNT, NUP107, SNRNP70, PUM2, CHAMP1, BID, SEC23B,
RPS4X, HNRNPA1, HSP90AA1, GNB3, BCAP31, STK3, LYL1, GTPBP4, BRIX1, TNK2, GMPS, POLR3E, TBL1XR1, H2AC7, RPL7, EXOC7, RCOR1, YY1, RALY, UBE3C, SF3B1, SHOC2, UBE2N, TUFM, PIM1,
MLLT1, SSUH2, RANGAP1, UCHL5, RPL5, MED4, VPS72, RPL14, DARS1, PRPF8, DNM1L, GTF2H4, EIF3C, GNA14, ACTA1, DDR1, COL8A1, RPS19, COPS6, PSMD3, SERPINB12, DHX8, MVP, MAPK8, SQSTM1,
FUBP1, HNRNPA2B1, MAP3K11, APPL1, PTPN14, TUBG1, KDM1A, SUV39H1, SKIL, HSPD1, ZNF274, TCP1, SND1, RPS20, FASN, SMC2, SMARCC1, PTBP1, RNF2, ZNF689, RBM15, EIF3E, BUB1, DDX1, TUBGCP3,
RPL18A, ETV6, TAOK1, CDK2AP1, SETX, ZNF483, KPNB1, UBA5, RPS16, GEMIN6, QARS, SMC4, HDAC6, AURKA, LUC7L2, DNAJA1, SUCLG1, RAD50, HSPA1B, NIPBL, EMSY, AHNAK, USP24, EIF2D, TUBB,
AFG2B, SEC31B, TRUB1, EIF5B, SPTLC1, KRT6A, PSMA6, CDC23, TUBA4A, EIF3I, ULK3, EHD1, UBD, FER, ARID1A, UBR2, HNRNPD, STK24, UBE2S, HDLBP, PSMA7, TAF12, G3BP2, ZNF280D, ETF1,
GTF2I, ZNF227, ZFP82, CDC27, DPF2, DST, NCAPH, FYTTD1, CBFA2T2, WDR18, RPS24, MED1, INO80, SART1, EPC1, NUP155, DDX42, SYNCRIP, PARVA, SMCHD1, UNC45A, ZNF569, LRPPRC, RBM39, SPEN,
RPL8, PLOD3, SPTBN1, PRKAB2, ANLN, ZNF195, KRT6B, KARS1, CCN1, RLF, ADNP, KRT73, P4HA1, SRP54, SUGT1, RIOK1, SRSF4, ACTR1A, MYH9, RPL23, PUM1, DRG1, LMO7, MTA3, RELA,
SSR4, RPS23, MRE11, SCYL2, PSMD8, SAP130, SNRNP40, BTAF1, ATP5MF, SEC23A, ROCK2, METTL13, LRRC1, ACTR6, KRT80, MYC, KNL1, CHEK1, MYO15B, MED12L, RUNX1T1, KLB, TUBGCP4, ARHGEF2, ZNF585A,
SUV39H2, BUB1B, RPL30, EIF4G2, SMC1A, MIS12, GSE1, INTS6, SPR, SMARCA5, NUDC, YWHAE, AFG2A, CCNT1, RPS6KB2, RPS6KA4, RBBP7, HNRNPH1, SYMPK, NIBAN2, U2AF2, CCT6A, FEN1, TANC2, INO80C,
RAD21, ZC3HC1, MARK2, HUWE1, CCT4, GEMIN4, PHF10, SUPT16H, PHGDH, BCL11B, RPS6KA3, EWSR1, GTF3C2, ABCB7, PAK1, ACTR5, YTHDC2, INTS8, HIP1R, ITPK1, TTN, RPL12, RPL23A, SNX2, BRD4,
NIP7, SRP68, TUBB4B, MARK1, NR2F6, NR2C2, FBXO6, RPS5, PICALM, LEFTY2, NDUFA5, ZNF264, POLR1C, ILK, SHC1, SNRPD1, KRT77, TOP2A, RAD18, RBM45, DDX23, WDR77, CCT7, SRSF2, GTF2E1,
PPP2CB, KHDRBS1, EIF2B4, H2AC21, HLTF, USP10, SNUPN, RBM4, LMNA, DCTN2, API5, SAP30, CAMKK2, ILF2, H1-1, TARDBP, KRT7, KRT13, ATM, MARS1, XRN2, CDCA8, PSMD2, CLASP1, BAZ1B,
SNRPD3, MAP7D3, POLD1, SNRPB2, EIF3F, SEC24C, PRKCD, SMARCB1, TPX2, DYNLL1, COPS3, CHD3, MEAF6, ARID5B, KRT8, PFKP, KRT16, SRSF11, DNM2, GAK, ERCC3, AASS, CNOT10, PSMA2, GATAD2B,
PPP2R5A, RPL11, GTF3C4, TAL1, KRT15, HMG20A, IPO5, ORC3, ZNF324, JUP, HNRNPDL, PRKCA, MAGED2, PRPF19, ARFGEF2, RFX5, TUBA3E, ETFA, HSP90AB1, PTBP3, ZNF8, EPRS1, RPS26, SREK1, HNRNPL,
POGZ, PCBP2, PSMD1, ASS1, AURKB, DYNC1LI1, MYO9B, ZNF764, PSMD11, YLPM1, SACK1H, CPNE3, RPL17, DDX52, POLR2E, HNRNPM, RAE1, KTN1, ABCF3, LRRC47, XPO5, SEC61A1, PRPF3, YWHAG, ITGB4,
DDX47, ATP5F1A, HSPA12A, RBM7, PARP1, ARC, CBX1, SMARCC2, UPF2, SSRP1, RACGAP1, RFC3, PELP1, KIF21A, RFX1, ZNF829, PRPF40A, DDX39B, AGRN, RNF17, UPF1, INO80B, MAP2K3, HTATSF1, RUVBL1,
HELLS, KRT19, ATR, ING1, GTF3C1, PSMD13, INTS3, NR2F2, PRMT1, PSMB4, INCENP, ELP1, TLN1, EFTUD2, KTI12, ZNF460, SUPV3L1, DYNC1LI2, PSMD12, INO80E, RPS6, RSF1, NDUFS1, TOP1, RFC4,
PSMA1, MLH1, EIF2S1, GNAS, SUDS3, APBB1IP, ARGLU1, RREB1, NSUN2, SNRPD2, DSN1, EEA1, H2AC12, HNRNPU, CAMK2D, SKP1, KRT18, EDC4, STK10, CBX3, SSBP3, EIF2S2, BCL11A, NCAPG, TPR,
ZNF552, UBC, NQO2, FIP1L1, ZNF326, VPS51
